Set: regulation of clathrin-dependent endocytosis
Species: Homo sapiens
Database: Harmonizome dataset GO Biological Process Annotations 2023
Description: Any process that modulates the frequency, rate or extent of clathrin-mediated endocytosis. (Gene Ontology, GO_2000369)
Link: http://amigo.geneontology.org/amigo/term/GO_2000369
Set type: biological process
Association: gene-biological process associations from curated gene annotations
Measurement: association by literature curation

Genes (16):
PROM2, PIK3CB, NEU3, TNK2, UNC119, AAK1, UBQLN2, SNAP91, DAB2, USH1G, DGKD, CCL14, WASL, HIP1R, UNC45A, BMP2K
